# keratoconjunctivitis

Organism: Rattus norvegicus
Source: Alliance of Genome Resources disease annotations
Evidence codes: IEA electronic annotation

Simultaneous inflammation of the cornea and conjunctiva.

Associated genes (3):
- Muc16 (mucin 16, cell surface associated): marker via orthology, IEA based on MUC16 (Hsa)
- Muc5ac (mucin 5AC, oligomeric mucus/gel-forming): marker via orthology, IEA based on MUC5AC (Hsa)
- Tlr2 (toll-like receptor 2): marker via orthology, IEA based on TLR2 (Hsa)

Further genes annotated to more specific terms (4):
Ccr5 Il6 Maml1 Tnf

Identifier: DOID:9368
Parent terms: is a keratitis; is a conjunctivitis
Child terms with annotated genes: keratoconjunctivitis sicca (4)
